germ plasm RNA localization
Drosophila melanogaster, Gene Ontology annotations

Any process in which RNA is transported to, or maintained in, the germ plasm.

Identifier: GO:0007316
Synonyms: establishment and maintenance of germ plasm RNA localization; germ plasm RNA localisation
Parent terms: is a RNA localization; part of germ plasm assembly
Child terms with annotated genes: germ plasm mRNA localization (33)
Aspect: biological process
Evidence codes: IMP mutant phenotype

Genes annotated directly (4):
- capu (cappuccino): involved in, IMP PMID:2151612
- spir (spire): involved in, IMP PMID:2151612
- stau (staufen): involved in, IMP PMID:2151612
- vas (vasa): involved in, IMP PMID:2151612

Further genes annotated to more specific terms (31):
mago, glo, SmD3, sqd, DCP1, Mer, chic, Khc, orb, Tm1, Pat1, btz, CG7483, Rab6, lost, exu, Hrb27C, aub, DCTN2-p50, Ge-1, tsu, swa, Chc, DCP2, par-1,
egl, fs(1)K10, Rbsn-5, osk, Hsp83, rump
